# skin squamous cell carcinoma

Organism: Saccharomyces cerevisiae S288C
Source: Alliance of Genome Resources disease annotations
Evidence codes: IEA electronic annotation

A skin carcinoma that has material basis in squamous cells.

Associated genes (1):
- DBP2 (DEAD-box ATP-dependent RNA helicase DBP2): marker via orthology, IEA based on DDX5 (Hsa)

Identifier: DOID:3151
Synonyms: cutaneous squamous cell carcinoma; epidermoid skin carcinoma; spinous cell carcinoma; squamous cell carcinoma of skin
Parent terms: is a squamous cell carcinoma; is a skin carcinoma
